microRNA set: GM2A
Species: Homo sapiens
Database: miEAA, NPInter mature

microRNAs (5):
hsa-miR-3189-3p hsa-miR-767-3p hsa-miR-138-2-3p hsa-miR-135a-5p hsa-miR-135b-3p
